Organism: Candida dubliniensis CD36
Source: Gene Ontology annotations
Aspect: molecular function
Evidence codes: IEA electronic annotation

Genes annotated directly (2):
- CD36_40520 (translocase): enables, IEA
- PIF1 (DNA helicase): enables, IEA

GO term: ATP-dependent protein-DNA complex displacement activity
An activity that displaces proteins or protein complexes from DNA, sometimes in a 'wire stripping' fashion, driven by ATP hydrolysis.
Identifier: GO:0061995
Parent terms: is a ATP-dependent protein-DNA unloader activity
